Distal cell, Epithelium
Homo sapiens, CellMarker 2.0

Papers: Spatiotemporal analysis of human intestinal development at single-cell resolution. Cell 2021 (PMID 33406409)
Tissue: Epithelium
Condition: normal

Marker genes (3):
- HMGB3 (high mobility group box 3): experiment (PMID 33406409)
- MND1 (meiotic nuclear divisions 1): experiment (PMID 33406409)
- TACC3 (transforming acidic coiled-coil containing protein 3): experiment (PMID 33406409)
